Organism: Homo sapiens
Source: Enrichr library PheWeb 2019
Set type: genes mapped to variants associated with a trait
Resource: http://pheweb.sph.umich.edu/

Genes (15):
ANTXR2, ARAP2, EIF2S3B, GRIK3, HS3ST1, HSD17B4, IL1RAPL1, ITM2A, MON1B, NOAZFP, SLFN5, TCF12, TIAM2, ZEB2, ZNF280D

Set: Infectious and parasitic complications affecting pregnancy
